# CL-316,243

Organism: Homo sapiens
Source: DGIdb

Targets (4):
- ADRB3 (adrenoceptor beta 3): TTD
- UCP1 (uncoupling protein 1): TTD
- UCP2 (uncoupling protein 2): TTD
- UCP3 (uncoupling protein 3): TTD
